GFER
Homo sapiens, Enrichr library BioPlex 2017

Set type: proteins that physically interact with the named protein or belong to its complex
Resource: http://bioplex.hms.harvard.edu/

Genes (20):
- AIFM1 (apoptosis inducing factor mitochondria associated 1)
- AMMECR1 (AMMECR nuclear protein 1)
- APBA3 (amyloid beta precursor protein binding family A member 3)
- ATG7 (autophagy related 7)
- CDK4 (cyclin dependent kinase 4)
- DEF8 (differentially expressed in FDCP 8 homolog)
- DIABLO (diablo IAP-binding mitochondrial protein)
- KLHL20 (kelch like family member 20)
- KLHL22 (kelch like family member 22)
- MAPK14 (mitogen-activated protein kinase 14)
- NTAQ1 (N-terminal glutamine amidase 1)
- PGPEP1 (pyroglutamyl-peptidase I)
- PLA2G10 (phospholipase A2 group X)
- RGS20 (regulator of G protein signaling 20)
- SBSPON (somatomedin B and thrombospondin type 1 domain containing)
- THAP4 (THAP domain containing 4)
- TIMCC (TIM double twin CX3C motif chaperone)
- TINAG (tubulointerstitial nephritis antigen)
- TUBB (tubulin beta class I)
- TUBB2A (tubulin beta 2A class IIa)
